Gene set: abnormality of the glial cells
Species: Homo sapiens
Database: Harmonizome dataset GWASdb SNP-Phenotype Associations
Description: An abnormality of the glia cell. (Human Phenotype Ontology, HP_0100705)
Link: http://jjwanglab.org/gwasdb/gwasdb2/gwasdb2/go_trait/HP:0100705
Set type: phenotype
Association: gene-phenotype associations by manual GWAS curation
Measurement: genetic association by data aggregation from genome-wide association and other genetic association studies

Genes (99):
- TERT (telomerase reverse transcriptase)
- CDKN2B-AS1 (CDKN2B and CDKN2A antisense cis and trans regulatory RNA 1)
- CDKN2B (cyclin dependent kinase inhibitor 2B)
- SLC25A24 (solute carrier family 25 member 24)
- RTEL1 (regulator of telomere elongation helicase 1)
- PHLDB1 (pleckstrin homology like domain family B member 1)
- KIF26B (kinesin family member 26B)
- SHANK2 (SH3 and multiple ankyrin repeat domains 2)
- MGMT (O-6-methylguanine-DNA methyltransferase)
- SMYD3 (SET and MYND domain containing 3)
- SLC35A3 (solute carrier family 35 member A3)
- EGFR (epidermal growth factor receptor)
- DBT (dihydrolipoamide branched chain transacylase E2)
- TRAF5 (TNF receptor associated factor 5)
- ACOT11 (acyl-CoA thioesterase 11)
- SSBP2 (single stranded DNA binding protein 2)
- PLA2G4A (phospholipase A2 group IVA)
- MIR205HG (MIR205 host gene)
- KAZN (kazrin, periplakin interacting protein)
- USP10 (ubiquitin specific peptidase 10)
- APBA2 (amyloid beta precursor protein binding family A member 2)
- KAT2B (lysine acetyltransferase 2B)
- LINC00189 (long independently transcribed non-coding RNA 189)
- DCC (DCC netrin 1 receptor)
- ABCC1 (ATP binding cassette subfamily C member 1 (ABCC1 blood group))
- SVBP (small vasohibin binding protein)
- FARP1 (FERM, ARH/RhoGEF and pleckstrin domain protein 1)
- CACNA1C (calcium voltage-gated channel subunit alpha1 C)
- RLF (RLF zinc finger)
- OGFRL1 (opioid growth factor receptor like 1)
- FRMD8 (FERM domain containing 8)
- PCSK6 (proprotein convertase subtilisin/kexin type 6)
- IQSEC3 (IQ motif and Sec7 domain ArfGEF 3)
- ITPR2 (inositol 1,4,5-trisphosphate receptor type 2)
- PLD5 (phospholipase D family member 5)
- MAN1B1 (mannosidase alpha class 1B member 1)
- SHROOM3 (shroom family member 3)
- LOC146513
- ZMYND15 (zinc finger MYND-type containing 15)
- TTYH1 (tweety family member 1)
- SLC71A1 (solute carrier family 71 member 1)
- LOC100507195
- TRMT13 (tRNA methyltransferase 13)
- BTNL2 (butyrophilin like 2)
- ALKBH6 (alkB homolog 6, nucleotide demethylase)
- SASS6 (SAS-6 centriolar assembly protein)
- DOCK1 (dedicator of cytokinesis 1)
- CLIP3 (CAP-Gly domain containing linker protein 3)
- SRGAP1 (SLIT-ROBO Rho GTPase activating protein 1)
- SCARB1 (scavenger receptor class B member 1)
- PTPRO (protein tyrosine phosphatase receptor type O)
- PAQR5 (progestin and adipoQ receptor family member 5)
- GPA33 (glycoprotein A33)
- ADARB2 (adenosine deaminase RNA specific B2 (inactive))
- AIFM2 (AIF family member 2, ferroptosis suppressor)
- SP100 (SP100 nuclear body protein)
- GTSF1 (gametocyte specific factor 1)
- RNF168 (ring finger protein 168)
- FAM13A (family with sequence similarity 13 member A)
- DPH6 (diphthamine biosynthesis 6)
- MRPL23 (mitochondrial ribosomal protein L23)
- FOXP1 (forkhead box P1)
- ARHGEF10 (Rho guanine nucleotide exchange factor 10)
- OR2M7 (olfactory receptor family 2 subfamily M member 7)
- LEPR (leptin receptor)
- LRP1B (LDL receptor related protein 1B)
- PPA2 (inorganic pyrophosphatase 2)
- PARD3B (par-3 family cell polarity regulator beta)
- ANKAR (ankyrin and armadillo repeat containing)
- DLG2 (discs large MAGUK scaffold protein 2)
- PRKN (parkin RBR E3 ubiquitin protein ligase)
- GNAI1 (G protein subunit alpha i1)
- NUDT3 (nudix hydrolase 3)
- PITPNM3 (PITPNM family member 3)
- DOCK5 (dedicator of cytokinesis 5)
- CDH23 (cadherin related 23)
- DGKI (diacylglycerol kinase iota)
- TMEM222 (transmembrane protein 222)
- CEP128 (centrosomal protein 128)
- DAB1 (DAB adaptor protein 1)
- PKHD1 (PKHD1 ciliary IPT domain containing fibrocystin/polyductin)
- PMS1 (PMS1 homolog 1, mismatch repair system component)
- VWA3B (von Willebrand factor A domain containing 3B)
- GABRB1 (gamma-aminobutyric acid type A receptor subunit beta1)
- AADACL3 (arylacetamide deacetylase like 3)
- SRBD1 (S1 RNA binding domain 1)
- ARID1A (AT-rich interaction domain 1A)
- INSC (INSC spindle orientation adaptor protein)
- SPP2 (secreted phosphoprotein 2)
- LOXHD1 (lipoxygenase homology PLAT domains 1)
- MARCHF1 (membrane associated ring-CH-type finger 1)
- MTHFR (methylenetetrahydrofolate reductase)
- SLIT3 (slit guidance ligand 3)
- MROH2A (maestro heat like repeat family member 2A)
- RAI1 (retinoic acid induced 1)
- MTUS1 (microtubule associated scaffold protein 1)
- ADGRB3 (adhesion G protein-coupled receptor B3)
- SASH1 (SAM and SH3 domain containing 1)
- ONECUT2 (one cut homeobox 2)
